TYK2
Homo sapiens, Harmonizome dataset NURSA Protein-Protein Interactions

tyrosine kinase 2. This gene encodes a member of the tyrosine kinase and, more specifically, the Janus kinases (JAKs) protein families. This protein associates with the cytoplasmic domain of type I and type II cytokine receptors and promulgate cytokine signals by phosphorylating receptor subunits. It is also component of both the type I and type III interferon signaling pathways. As such, it may play a role in anti-viral immunity. A mutation in this gene has been associated with hyperimmunoglobulin E syndrome (HIES) - a primary immunodeficiency characterized by elevated serum immunoglobulin E. [provided by RefSeq, Jul 2008] (NCBI Entrez Gene Database, 7297)

Link: http://www.ncbi.nlm.nih.gov/gene/7297
Set type: interacting protein
Association: protein-protein associations by co-occurrence of proteins in complexes recovered using IP-MS
Measurement: protein complex by immuno-precipitation followed by mass spectrometry

Genes (6):
- VPS13B (vacuolar protein sorting 13 homolog B)
- AFAP1L2 (actin filament associated protein 1 like 2)
- CLPP (caseinolytic mitochondrial matrix peptidase proteolytic subunit)
- ITPKA (inositol-trisphosphate 3-kinase A)
- FGF20 (fibroblast growth factor 20)
- COX4I1 (cytochrome c oxidase subunit 4I1)
